Gene set: MP:0003885 abnormal rostral-caudal body axis extension
Species: Mus musculus
Database: Enrichr library MGI Mammalian Phenotype 2017
Set type: genes associated with a phenotype

Genes (12):
Pdpk1 Ptpn12 C2cd3 Rac1 Phactr4 Ncstn Cyfip1 Yap1 Epb41l5 Sall4 Rdh10 Afdn
